Disease: Autoinflammatory Disease, Familial, Behcet-Like-3
Species: Rattus norvegicus
Database: Rat Genome Database disease ontology annotations
Identifier: DOID:9001161
Synonyms: AIFBL3; chronic mucocutaneous ulceration; chronic mucocutaneous ulcerations; CMCU; RELA-RELATED CONDITION
Parent terms: is a chronic mucocutaneous candidiasis; is a Familial Behcet-Like Autoinflammatory Syndrome
Evidence codes: ISO sequence orthology

Genes annotated directly (1):
- Rela (RELA proto-oncogene, NF-kB subunit): ISO from OMIM; ISO from ClinVar PMID:25741868
